Organism: Homo sapiens
Source: Rat Genome Database disease ontology annotations
Evidence codes: IAGP association of genotype and phenotype

Genes annotated directly (1):
- GAMT (guanidinoacetate N-methyltransferase): IAGP from ClinVar PMID:11136556; IAGP from ClinVar PMID:15108290; IAGP from ClinVar PMID:15651030; 15 more

Further genes annotated to more specific terms (5):
ZFP92, TRPV4, SYNE1, SLC6A8, GATM

Disease: cerebral creatine deficiency syndrome
An amino acid metabolic disorder that is characterized by mental retardation, severe speech delay, behavioral abnormalities and seizures, has material basis in mutation in the creatine transporter gene on chromosome Xq28.
Identifier: DOID:0050798
Parent terms: is a syndrome; is a amino acid metabolic disorder
Child terms with annotated genes: AGAT deficiency (1); guanidinoacetate methyltransferase deficiency (1); cerebral creatine deficiency syndrome 1 (4)
